cone-rod dystrophy 9
Mus musculus, Alliance of Genome Resources disease annotations

A cone-rod dystrophy that has material basis in homozygous or compound heterozygous mutation in the ADAM9 gene on chromosome 8p11.

Identifier: DOID:0111020
Synonyms: ADAM9-related condition; CORD9
Parent terms: is a cone-rod dystrophy
Evidence codes: IEA electronic annotation; TAS traceable author statement

Associated genes (1):
- Adam9 (ADAM metallopeptidase domain 9): implicated via orthology, IEA based on ADAM9 (Hsa) | implicated, TAS (Adam9<tm1Bbl>) PMID:19409519
